KSR2 (Homo sapiens): relations recorded in curated interaction databases

KSR2 interacts with BRAF (IntAct) [PMID 22510884]; CDC37 (IntAct/BioGRID) [PMID 25036637, 32707033]; CDC42 (IntAct/BioGRID) [PMID 32707033]; COPS6 (BioGRID) [PMID 21145461]; CPVL (IntAct/BioGRID) [PMID 32707033]; CYSRT1 (IntAct/BioGRID) [PMID 32296183]; DNAAF10 (IntAct/BioGRID) [PMID 32707033]; DYNC2I2 (BioGRID) [PMID 33961781]; FKBP5 (IntAct/BioGRID) [PMID 25036637, 32707033]; FKBP6 (IntAct) [PMID 25036637]; GPRASP2 (BioGRID) [PMID 33961781]; GYG2 (BioGRID) [PMID 33961781]; HNRNPL (BioGRID) [PMID 28611215]; HSP90AA1 (IntAct/BioGRID) [PMID 22939624, 25036637, 32707033]; HSP90AA5P (BioGRID) [PMID 33961781]; HSP90AB1 (IntAct) [PMID 22939624]; MAP2K1 (IntAct/BioGRID/HPRD) [PMID 12975377, 32707033, 33961781]; MAP2K2 (IntAct/BioGRID) [PMID 32707033, 33961781]; MAP3K8 (BioGRID) [PMID 12975377]; MAPK1 (HPRD) [PMID 12975377]; MAPK3 (HPRD) [PMID 12975377]; MCM2 (IntAct/BioGRID) [PMID 32707033]; MKI67 (IntAct/BioGRID) [PMID 32707033]; NDUFB11 (IntAct/BioGRID) [PMID 32707033]; NGB (BioGRID) [PMID 31405213].
KSR2 interacts with OGT (IntAct/BioGRID) [PMID 32707033]; PDRG1 (IntAct/BioGRID) [PMID 32707033]; PFDN6 (IntAct/BioGRID) [PMID 32707033]; PIH1D1 (IntAct/BioGRID) [PMID 32707033]; PJA2 (BioGRID) [PMID 35918402]; POLR2E (IntAct/BioGRID) [PMID 32707033]; POLR3A (IntAct/BioGRID) [PMID 32707033]; PPP3CC (BioGRID) [PMID 33961781]; PPP5C (IntAct/BioGRID) [PMID 32707033]; PRKAA1 (BioGRID) [PMID 35918402]; RAF1 (HPRD) [PMID 12975377]; RPAP3 (IntAct/BioGRID) [PMID 32707033]; SOX2 (BioGRID) [PMID 34732716]; SUGT1 (IntAct) [PMID 25036637]; TBL1XR1 (BioGRID) [PMID 33961781]; TOP3B (BioGRID) [PMID 35748872]; URI1 (IntAct/BioGRID) [PMID 32707033]; USP9X (IntAct/BioGRID) [PMID 32707033]; WAPL (IntAct/BioGRID) [PMID 32707033]; YWHAB (IntAct/BioGRID) [PMID 32707033]; YWHAE (IntAct/BioGRID) [PMID 32707033, 33961781]; YWHAG (IntAct/BioGRID) [PMID 32707033, 33961781]; YWHAH (IntAct/BioGRID) [PMID 32707033]; YWHAQ (IntAct/BioGRID) [PMID 32707033]; YWHAZ (IntAct/BioGRID) [PMID 32707033].